# blindness

Organism: Mus musculus
Source: Alliance of Genome Resources disease annotations
Evidence codes: IEA electronic annotation; TAS traceable author statement

An eye disease characterized by a lack or loss of vision.

Associated genes (11):
- Aipl1 (aryl hydrocarbon receptor-interacting protein-like 1): implicated via orthology, IEA based on AIPL1 (Hsa)
- Aqp4 (aquaporin 4): implicated via orthology, IEA based on AQP4 (Hsa)
- Atp5if1 (ATP synthase inhibitory factor subunit 1): implicated via orthology, IEA based on atp5if1a (Dre)
- Atp6v0e (ATPase, H+ transporting, lysosomal V0 subunit E): implicated via orthology, IEA based on atp6v0e1 (Dre)
- Mmp1a (matrix metallopeptidase 1a (interstitial collagenase)): implicated via orthology, IEA based on MMP1 (Hsa)
- Mmp1b (matrix metallopeptidase 1b (interstitial collagenase)): implicated via orthology, IEA based on MMP1 (Hsa)
- Myo15a (myosin XVA): implicated via orthology, IEA based on Myo15a (Rno)
- Pnpla6 (patatin-like phospholipase domain containing 6): implicated via orthology, IEA based on sws (Dme)
- Pnpla7 (patatin-like phospholipase domain containing 7): implicated via orthology, IEA based on sws (Dme)
- Slc7a14 (solute carrier family 7 (cationic amino acid transporter, y+ system), member 14): implicated, TAS (Slc7a14<em1Jin>) PMID:35394837
- Vsx2 (visual system homeobox 2): implicated via orthology, IEA based on VSX2 (Hsa)

Further genes annotated to more specific terms (39):
Adgrv1, Arsg, Atf6, Bdnf, Cdh23, Cisd2, Clrn1, Cnga3, Cngb3, Espn, Fzd4, Gnat2, Hars1, Hars2, mt-Nd1, Myo7a, Ndp, Opn1mw, Opn1sw, Pcdh15, Pde6c, Pde6h, Pdzd7, Pitx2, Prps1,
Prps1l3, Prpsap1, Prpsap2, Slc4a7, Timm13, Timm8a1, Timm8a2, Timm8b, Tyr, Ush1c, Ush1g, Ush2a, Wfs1, Whrn

Identifier: DOID:1432
Synonyms: acquired blindness; amauroses; amaurosis; complete blindness; hysterical blindness; legal blindness
Parent terms: is a eye disease; is a Vision Disorders
Child terms with annotated genes: Norrie disease (2); color blindness (10); Deaf-Blind Disorders (27)
